# Dendritic cell, Spleen

Organism: Mus musculus
Source: CellMarker 2.0
Tissue: Spleen
Condition: normal

Marker genes (16):
- Itgax (integrin alpha X): company (PMID ); experiment (PMID 27832135, 32905903, 33682797)
- Cd83 (CD83 antigen): experiment (PMID 27832135)
- Xcr1 (chemokine (C motif) receptor 1): company (PMID )
- MHC class II: company (PMID )
- Cd86 (CD86 antigen): experiment (PMID 27832135)
- H2-Ab1 (histocompatibility 2, class II antigen A, beta 1): experiment (PMID 34763332)
- Itgam (integrin alpha M): experiment (PMID 26627738)
- H2-Aa (histocompatibility 2, class II antigen A, alpha): experiment (PMID 34763332)
- Klrb1c (killer cell lectin-like receptor subfamily B member 1C): reported as NK1.1; experiment (PMID 26627738)
- H2-DMb1 (histocompatibility 2, class II, locus Mb1): experiment (PMID 34763332)
- Cd209a (CD209a antigen): experiment (PMID 34763332)
- Cd19 (CD19 antigen): experiment (PMID 26627738)
- Cd3e (CD3 antigen, epsilon polypeptide): reported as CD3; experiment (PMID 26627738)
- Ly6g (lymphocyte antigen 6 family member G): experiment (PMID 26627738)
- H2-Eb1 (histocompatibility 2, class II antigen E beta): experiment (PMID 34763332)
- Cd74 (CD74 antigen (invariant polypeptide of major histocompatibility complex, class II antigen-associated)): experiment (PMID 27832135)

Cell Ontology: CL:0000451
Papers: Transcriptional Heterogeneity and Lineage Commitment in Myeloid Progenitors. Cell 2015 (PMID 26627738) | Intestinal Dendritic Cells Are Altered in Number, Maturity and Chemotactic Ability in Fulminant Hepatic Failure. PloS one 2016 (PMID 27832135) | Adaptable antigen matrix platforms for peptide vaccination strategies and T cell-mediated anti-tumor immunity. Biomaterials 2020 (PMID 32905903) | Anti-TIGIT differentially affects sepsis survival in immunologically experienced versus previously naive hosts. JCI insight 2021 (PMID 33682797) | Dysregulated Immunometabolism Is Associated with the Generation of Myeloid-Derived Suppressor Cells in Staphylococcusaureus Chronic Infection. Journal of innate immunity 2021 (PMID 34763332)
